positive regulation of osteoblast differentiation
Homo sapiens, Harmonizome dataset GO Biological Process Annotations 2023

Any process that activates or increases the frequency, rate or extent of osteoblast differentiation. (Gene Ontology, GO_0045669)

Link: http://amigo.geneontology.org/amigo/term/GO_0045669
Set type: biological process
Association: gene-biological process associations from curated gene annotations
Measurement: association by literature curation

Genes (45):
- MEF2C (myocyte enhancer factor 2C)
- LRP5 (LDL receptor related protein 5)
- WWTR1 (WW domain containing transcription regulator 1)
- ACVR2A (activin A receptor type 2A)
- IFITM1 (interferon induced transmembrane protein 1)
- NELL1 (neural EGFL like 1)
- WNT4 (Wnt family member 4)
- BMP4 (bone morphogenetic protein 4)
- TENT5A (terminal nucleotidyltransferase 5A)
- IL6R (interleukin 6 receptor)
- IL6ST (interleukin 6 cytokine family signal transducer)
- SCUBE3 (signal peptide, CUB domain and EGF like domain containing 3)
- TMEM119 (transmembrane protein 119)
- LRP3 (LDL receptor related protein 3)
- IGF1 (insulin like growth factor 1)
- FBN2 (fibrillin 2)
- BMP7 (bone morphogenetic protein 7)
- ATRAID (all-trans retinoic acid induced differentiation factor)
- CCN4 (cellular communication network factor 4)
- BMP6 (bone morphogenetic protein 6)
- YAP1 (Yes1 associated transcriptional regulator)
- IL6 (interleukin 6)
- ZHX3 (zinc fingers and homeoboxes 3)
- RUNX2 (RUNX family transcription factor 2)
- DNAI3 (dynein axonemal intermediate chain 3)
- SOX11 (SRY-box transcription factor 11)
- FERMT2 (FERM domain containing kindlin 2)
- LTF (lactotransferrin)
- ACVR1 (activin A receptor type 1)
- BMPR1B (bone morphogenetic protein receptor type 1B)
- FFAR4 (free fatty acid receptor 4)
- PRKD1 (protein kinase D1)
- CCNA2 (cyclin A2)
- TP63 (tumor protein p63)
- BMPR1A (bone morphogenetic protein receptor type 1A)
- SUCO (SUN domain containing ossification factor)
- PPP3CA (protein phosphatase 3 catalytic subunit alpha)
- FBXO5 (F-box protein 5)
- WNT7B (Wnt family member 7B)
- CTNNBIP1 (catenin beta interacting protein 1)
- ACVR2B (activin A receptor type 2B)
- HGF (hepatocyte growth factor)
- DDR2 (discoidin domain receptor tyrosine kinase 2)
- BMPR2 (bone morphogenetic protein receptor type 2)
- NPNT (nephronectin)
